# PMC4748276 F5

Organism: Homo sapiens
Source: Enrichr library PFOCR Pathways 2023
Set type: genes read from a pathway figure of a published paper
Resource: https://pfocr.wikipathways.org/

Genes (14):
ENDOG, TNF, XIAP, CASP9, FAS, CASP10, BCL2, FADD, CASP6, TRADD, BAX, CASP7, CASP3, BID

Study: PMC4748276
